Organism: Caenorhabditis elegans
Source: WormEnrichr library GO Biological Process GeneRIF
Set type: genes linked to the term through PubMed papers that mention both

Genes (13):
bmk-1 ced-10 cls-1 cls-2 cls-3 hcp-1 hcp-2 mig-10 ptrn-1 ran-1 ska-1 spd-1 zyg-8

Gene list: microtubule polymerization (GO:0046785)
